Organism: Homo sapiens
Source: Enrichr library Rummagene transcription factors
Set type: gene sets mined from supplementary tables of open-access papers
Resource: https://rummagene.com/

Genes (58):
SPAST, SPCS1, SPATA22, SPINK5, SP3, SPOCD1, SPATA2, SPATA6, SPACA3, SPARC, SPNS3, SP140, SPCS3, SPIRE1, SPOCK1, SPOCK2, SPINK1, SPHK2, SP5, SPCS2, SPAG9, SPON1, SPINT2, SPATA2L, SPAG1,
SPINK4, SPATS2L, SPI1, SP4, SPC24, SPG21, SPECC1, SPAG8, SP6, SP140L, SPDL1, SPATA20, SPA17, SPC25, SPATA33, SPINT1, SPIN1, SPAG16, SPIN4, SPATS2, SPATA13, SPATA7, SPECC1L, SPATA25, SPARCL1,
SPG11, SPIRE2, SPEN, SPAG5, SPDEF, SPG7, SP2, SPATC1L

Gene set: PMC10350897-j biol-2022-0528-S1.pdf-157-SP110 SP110
Study: PMC10350897
